GO term: epidermal growth factor receptor signaling pathway
Species: Xenopus tropicalis
Database: Gene Ontology annotations
Description: The series of molecular signals initiated by binding of a ligand to the tyrosine kinase receptor EGFR (ERBB1) on the surface of a cell. The pathway ends with regulation of a downstream cellular process, e.g. transcription.
Identifier: GO:0007173
Synonyms: EGF receptor signaling pathway; EGF receptor signalling pathway; EGFR signaling pathway; epidermal growth factor receptor signalling pathway; ERBB1 signaling pathway; receptor tyrosine-protein kinase erbB-1 signaling pathway
Parent terms: is a ERBB signaling pathway
Aspect: biological process
Evidence codes: IBA biological aspect of ancestor; IEA electronic annotation; ISS sequence or structural similarity

Genes annotated directly (3):
- btc (betacellulin): acts upstream of or within, IEA | involved in, IBA
- ereg (epiregulin): acts upstream of or within, IEA
- sack1a (scaffolding CK1 anchoring protein A): acts upstream of or within, ISS

Genes annotated directly: involved in, IBA (14):
- hbegf (heparin-binding EGF-like growth factor)
- tgfa (transforming growth factor alpha)
- abl1 (ABL proto-oncogene 1, non-receptor tyrosine kinase)
- egfr (epidermal growth factor receptor)
- abl2 (ABL proto-oncogene 2, non-receptor tyrosine kinase)
- bcar3 (BCAR3, NSP family adaptor protein)
- garem1 (GRB2 associated regulator of MAPK1 subtype 1)
- areg (Amphiregulin)
- egf (epidermal growth factor)
- erbb4 (erb-b2 receptor tyrosine kinase 4)
- src (SRC proto-oncogene, non-receptor tyrosine kinase)
- erbb2 (erb-b2 receptor tyrosine kinase 2)
- iqgap1 (IQ motif containing GTPase activating protein 1)
- erbb3 (erb-b2 receptor tyrosine kinase 3)
